Transcription factor: RLF (RLF zinc finger)
Species: Homo sapiens
Database: TransmiR v3, ChIP-seq

Level 1: binding at a predicted promoter (2):
- hsa-mir-8089
- hsa-mir-12136
